microRNA set: VTA1
Species: Homo sapiens
Database: miEAA, NPInter mature

microRNAs (48):
- hsa-miR-1182
- hsa-miR-1185-5p
- hsa-miR-1200
- hsa-miR-1283
- hsa-miR-1298-5p
- hsa-miR-1322
- hsa-miR-135b-5p
- hsa-miR-138-2-3p
- hsa-miR-140-3p
- hsa-miR-141-3p
- hsa-miR-147a
- hsa-miR-147b-3p
- hsa-miR-15a-3p
- hsa-miR-15b-3p
- hsa-miR-16-1-3p
- hsa-miR-1911-3p
- hsa-miR-1914-3p
- hsa-miR-195-3p
- hsa-miR-219a-5p
- hsa-miR-223-3p
- hsa-miR-29a-3p
- hsa-miR-29b-2-5p
- hsa-miR-29c-3p
- hsa-miR-30a-3p
- hsa-miR-30b-3p
- hsa-miR-30c-1-3p
- hsa-miR-30d-3p
- hsa-miR-30e-3p
- hsa-miR-335-3p
- hsa-miR-340-3p
- hsa-miR-370-3p
- hsa-miR-374c-5p
- hsa-miR-382-5p
- hsa-miR-424-3p
- hsa-miR-429
- hsa-miR-4316
- hsa-miR-4323
- hsa-miR-4330
- hsa-miR-497-3p
- hsa-miR-532-3p
- hsa-miR-632
- hsa-miR-643
- hsa-miR-655-3p
- hsa-miR-675-3p
- hsa-miR-6835-3p
- hsa-miR-6838-5p
- hsa-miR-889-3p
- hsa-miR-892a
